Vascular Depression
Homo sapiens, Rat Genome Database disease ontology annotations

This involves the comorbidity of depression and the association of vascular disease.

Identifier: DOID:9007783
Parent terms: is a depressive disorder
Evidence codes: ISO sequence orthology

Genes annotated directly (1):
- SERPINE1 (serpin family E member 1): treatment, ISO PMID:26286041
